Organism: Homo sapiens
Source: DISEASES (Jensen lab), knowledge channel; confidence from 1 to 5

Genes annotated directly: confidence 5, MedlinePlus (5):
APRT DPYD HPRT1 MOCOS XDH

Term: ICD10:E79
